Set: Decreased Effector Memory CD4-positive, Alpha-Beta T Cell Number MP:0010845
Species: Mus musculus
Database: Enrichr library MGI Mammalian Phenotype Level 4 2024
Set type: genes associated with a phenotype
Resource: http://www.informatics.jax.org/

Genes (9):
Cd44 Ebf1 Myd88 Nek8 Nfkb1 Prkdc Ptprc Rel Tap2
